GO term: focal adhesion disassembly
Species: Bos taurus
Database: Gene Ontology annotations
Description: The disaggregation of a focal adhesion into its constituent components. A focal adhesion is a complex of intracellular signaling and structural proteins that provides a structural link between the internal actin cytoskeleton and the ECM, and also functions as a locus of signal transduction activity.
Identifier: GO:0120181
Parent terms: is a cell-substrate junction disassembly
Aspect: biological process
Evidence codes: IEA electronic annotation

Genes annotated directly (1):
- PRICKLE1 (prickle planar cell polarity protein 1): involved in, IEA
